Gene set: nidopallium
Species: Homo sapiens
Database: Harmonizome dataset TISSUES Text-mining Tissue Protein Expression Evidence Scores
Description: The nidopallium, meaning nested pallium, is the region of the avian brain that is used mostly for some types of executive functions but also other higher cognitive tasks. The region was renamed to nidopallium in 2002 during the Avian Brain Nomenclature Consortium because the prior name suggested that the region was used for more primitive functions. (BRENDA Tissue and Enzyme Source Ontology, BTO_0003389)
Set type: tissue
Association: protein-tissue associations from automated text-mining of biomedical literature
Measurement: association by text-mining

Genes (108):
MEA1, SCAMP1, RPL37, FOS, AR, RAF1, EGR1, BDNF, DCX, PVALB, MARCKS, CCNL1, HSD17B4, TXNL4B, CAPS2, SOS1, SNX2, MAP4, GABRA5, CYP26C1, CALB1, TH, ESR1, LMO3, ZNHIT2,
CAMK2G, MAP2, SYNPR, TBCA, CLEC3B, CHAT, CDH7, ACHE, CHN1, CDH19, IGLV3-10, CALB2, MAPT, PORCN, EIF4G2, CNTNAP2, GAP43, ERAS, VPS72, RAN, LSAMP, LHX9, DPYSL3, ARC, NPS,
PSENEN, SLC30A8, MPST, DYNC1H1, ATP5PO, SNAP25, CAMK2A, SLC25A19, SYN3, GRIN2B, CYP26B1, BOC, CDH4, CTNNBIP1, EXTL3, RBFOX3, EMX1, RELN, NCAM1, GRHL1, LHX2, DBH, NUMBL, TBR1, GABBR1,
PSAP, IFNL3, GRIN2A, SGPL1, ESR2, NRGN, CBS, UROD, GAD2, KRAS, NRCAM, FLNC, PPP1R1B, SLC16A4, RAB27A, CYP26A1, APEH, GRIK1, CAMK2B, CTH, MAP2K1, ACKR5, GRPR, VLDLR, RASA1,
NEFM, EPHX1, PER3, CNR1, RALA, CALM2, CALM3, CALM1
